cerebral cortex subventricular zone (part 2 of 3)
Mus musculus, Alliance of Genome Resources curated wild-type expression

Identifier: EMAPA:32704
Parent terms: is a telencephalon subventricular zone; part of cerebral cortex
Aspect: anatomical structure

Genes expressed here, continued:
- Foxo3 (forkhead box O3): (TS24, RNA in situ) PMID:16326148; (TS26, RNA in situ) PMID:16326148
- Foxp2 (forkhead box P2): (TS22, RNA in situ) PMID:34321999
- Frmd4a: (TS22, RNA in situ) PMID:34321999
- Frmd5: (TS22, RNA in situ) PMID:34321999
- Fscn1: (TS22, RNA in situ) PMID:34321999; (TS23, immunohistochemistry) PMID:19206105
- Fstl5: (TS22, RNA in situ) PMID:21862448
- Fto: (TS22, RNA in situ) PMID:34321999
- Fubp1: (TS22, RNA in situ) PMID:34321999
- Fxr1: (TS22, RNA in situ) PMID:34321999
- Fyn: (TS22, RNA in situ) PMID:34321999
- Fzd2: (TS22, RNA in situ) PMID:21862448; (TS22, RNA in situ) PMID:34321999; 2 more
- Fzd8 (frizzled class receptor 8): (TS22, RNA in situ) PMID:34321999
- Fzd9: (TS22, RNA in situ) PMID:34321999
- Gab1: (TS22, RNA in situ) PMID:21862448
- Gabarapl1: (TS22, RNA in situ) PMID:34321999
- Gabra3: (TS22, RNA in situ) PMID:34321999
- Gabrb1: (TS22, RNA in situ) PMID:34321999
- Gad1: (TS28, knock-in reporter) PMID:21561989; (TS23, knock-in reporter) PMID:21862448; 5 more
- Gad2: (TS22, RNA in situ) PMID:34321999
- Gadd45g: (TS22, RNA in situ) PMID:34321999; (TS22, RNA in situ) PMID:33798452; 1 more
- Gas2: (TS22, RNA in situ) PMID:34321999
- Gas5: (TS22, RNA in situ) PMID:34321999
- Gatad2a: (TS22, RNA in situ) PMID:30186101; (TS22, RNA in situ) PMID:34321999
- Gatad2b: (TS24, immunohistochemistry) PMID:38238293
- Gbe1: (TS22, RNA in situ) PMID:21862448
- Gdap1: (TS22, RNA in situ) PMID:34321999
- Gdi1: (TS22, RNA in situ) PMID:34321999
- Gdpd1: (TS22, RNA in situ) PMID:34321999
- Gfap: (TS27, immunohistochemistry) PMID:16061694; (TS26, immunohistochemistry) PMID:28687747; 7 more
- Gins2: (TS22, RNA in situ) PMID:34321999
- Gja1: (TS22, immunohistochemistry) PMID:28507509
- Gja5: (TS22, RNA in situ) PMID:34321999
- Gjc1: (TS22, RNA in situ) PMID:34321999
- Gjd2: (TS22, RNA in situ) PMID:34321999
- Gli1: (TS23, RNA in situ) PMID:11748155
- Gli3: (TS23, RNA in situ) PMID:11748155
- Glt28d2: (TS22, RNA in situ) PMID:34321999
- Gmppb: (TS22, RNA in situ) PMID:19521500
- Gnai2: (TS22, RNA in situ) PMID:21862448
- Gnb2: (TS24, immunohistochemistry) PMID:28334111; (TS22, RNA in situ) PMID:34321999; 3 more
- Gng12: (TS22, RNA in situ) PMID:21862448
- Golga4: (TS22, RNA in situ) PMID:34321999
- Golga7b: (TS22, RNA in situ) PMID:34321999
- Golim4: (TS22, RNA in situ) PMID:34321999
- Gpatch2l: (TS22, RNA in situ) PMID:34321999
- Gpc2: (TS22, RNA in situ) PMID:34321999
- Gpc6: (TS22, RNA in situ) PMID:34321999
- Gpm6b: (TS22, RNA in situ) PMID:34321999
- Gpr21: (TS22, RNA in situ) PMID:34321999
- Gpsm1: (TS22, RNA in situ) PMID:34321999
- Grb10: (TS22, RNA in situ) PMID:21862448
- Gria1: (TS22, RNA in situ) PMID:34321999
- Gria4: (TS22, RNA in situ) PMID:34321999
- Grik2: (TS22, RNA in situ) PMID:34321999
- Grik5: (TS22, RNA in situ) PMID:34321999
- Grina: (TS22, RNA in situ) PMID:34321999
- Grip1: (TS22, RNA in situ) PMID:34321999
- Gse1: (TS22, RNA in situ) PMID:34321999
- Gsk3a: (TS22, RNA in situ) PMID:34321999
- Gsk3b: (TS23, RNA in situ) PMID:35401100
- Gstm5: (TS22, RNA in situ) PMID:21862448
- Gtf2i: (TS22, RNA in situ) PMID:34321999
- Gtpbp1: (TS22, RNA in situ) PMID:19521500
- Gtse1: (TS22, RNA in situ) PMID:33798452
- Gucy1a1: (TS23, RNA in situ) PMID:24155296; (TS22, RNA in situ) PMID:34321999
- H19: (TS22, RNA in situ) PMID:21862448
- H1f0: (TS22, RNA in situ) PMID:34321999
- H1f10: (TS24, immunohistochemistry) PMID:28766996
- H2ac25: (TS22, RNA in situ) PMID:34321999
- H2ax (H2A.X variant histone): (TS22, RNA in situ) PMID:21862448
- H2az1: (TS22, RNA in situ) PMID:34321999
- H2az2 (H2A.Z histone variant 2): (TS24, immunohistochemistry) PMID:31712428; (TS21, immunohistochemistry) PMID:31712428; 1 more
- Hadha: (TS22, RNA in situ) PMID:34321999; (TS22, RNA in situ) PMID:21862448
- Haus6: (TS22, RNA in situ) PMID:34321999
- Hdac1: (TS22, RNA in situ) PMID:34321999; (TS22, RNA in situ) PMID:33798452
- Hdac2: (TS21, RNA in situ) PMID:20979029; (TS21, immunohistochemistry) PMID:18651664
- Hdac3: (TS21, RNA in situ) PMID:20979029
- Hdac8: (TS22, RNA in situ) PMID:33798452
- Hdac9: (TS22, RNA in situ) PMID:30186101; (TS22, RNA in situ) PMID:34321999
- Heg1: (TS22, RNA in situ) PMID:21862448; (TS22, RNA in situ) PMID:34321999
- Hes1: (TS22, RNA in situ) PMID:19383720
- Hes6: (TS22, RNA in situ) PMID:34321999
- Hey1 (hairy/enhancer-of-split related with YRPW motif 1): (TS22, RNA in situ) PMID:34321999
- Hgf: (TS25, RNA in situ) PMID:23548689; (TS26, RNA in situ) PMID:23548689
- Hip1r: (TS25, RNA in situ) PMID:24712472; (TS23, immunohistochemistry) PMID:24712472; 2 more
- Hipk1: (TS28, RNA in situ) PMID:22095214; (TS28, RT-PCR) PMID:22095214
- Hivep2 (human immunodeficiency virus type I enhancer binding protein 2): (TS25, RNA in situ) PMID:14624490
- Hjurp: (TS22, RNA in situ) PMID:33798452
- Hk1: (TS22, RNA in situ) PMID:34321999
- Hmga1: (TS22, RNA in situ) PMID:21440680
- Hmga2: (TS22, RNA in situ) PMID:34321999
- Hmgb1: (TS24, immunohistochemistry) PMID:12609598
- Hmgb2: (TS22, RNA in situ) PMID:21862448; (TS22, RNA in situ) PMID:34321999
- Hmgcs1: (TS22, RNA in situ) PMID:34321999
- Hmgn2: (TS20, RNA in situ) PMID:31699896; (TS23, RNA in situ) PMID:31699896; 6 more
- Hnrnpa1: (TS22, RNA in situ) PMID:34321999
- Hnrnpdl: (TS22, RNA in situ) PMID:19521500
- Hnrnph2: (TS22, RNA in situ) PMID:34321999
- Hnrnpu: (TS22, RT-PCR) PMID:21873192
- Hs3st1: (TS22, RNA in situ) PMID:20798045; (TS22, RNA in situ) PMID:34321999
- Hsd3b6: (TS22, RNA in situ) PMID:34321999
- Hspa4l: (TS22, RNA in situ) PMID:34321999
- Hspa8: (TS22, RNA in situ) PMID:34321999
- Htr1d: (TS24, RNA in situ) PMID:16824687
- Htr1f: (TS22, RNA in situ) PMID:16824687; (TS24, RNA in situ) PMID:16824687
- Htr3a: (TS22, RNA in situ) PMID:34321999
- Htr6: (TS22, RNA in situ) PMID:25078650; (TS25, RNA in situ) PMID:25078650; 3 more
- Htra1 (HtrA serine peptidase 1): (TS22, RNA in situ) PMID:34321999
- Hunk: (TS22, RNA in situ) PMID:34321999
- Hyou1: (TS22, RNA in situ) PMID:34321999
- Id2: (TS27, immunohistochemistry) PMID:16148239
- Id4: (TS24, RNA in situ) PMID:21862448; (TS27, immunohistochemistry) PMID:16148239; 1 more
- Ide: (TS22, RNA in situ) PMID:21862448
- Ier3ip1: (TS22, RNA in situ) PMID:34321999
- Ier5: (TS22, RNA in situ) PMID:34321999
- Ifi205: (TS22, RNA in situ) PMID:34321999
- Ifngr1: (TS22, RNA in situ) PMID:21862448
- Ifrd1: (TS22, RNA in situ) PMID:34321999
- Igfbpl1: (TS26, RNA in situ) PMID:17175204; (TS24, RNA in situ) PMID:17175204; 2 more
- Igsf21: (TS22, RNA in situ) PMID:34321999
- Igsf8: (TS22, RNA in situ) PMID:34321999
- Ikbkb: (TS22, RNA in situ) PMID:34321999
- Ikzf1 (IKAROS family zinc finger 1): (TS22, RNA in situ) PMID:34321999
- Il6st: (TS26, immunohistochemistry) PMID:12097503
- Incenp (inner centromere protein): (TS22, RNA in situ) PMID:34321999
- Ing4: (TS22, RNA in situ) PMID:19521500
- Insm1: (TS22, RNA in situ) PMID:30186101; (TS22, RNA in situ) PMID:21440680; 4 more
- Ints13: (TS22, RNA in situ) PMID:34321999
- Ints8: (TS22, RNA in situ) PMID:34321999
- Ipo8: (TS26, RNA in situ) PMID:30042658; (TS20, RNA in situ) PMID:30042658; 1 more
- Irx3: (TS22, RNA in situ) PMID:34321999
- Isca1: (TS22, RNA in situ) PMID:19521500
- Isl1: (TS22, RNA in situ) PMID:19521500
- Isy1 (spliceosome associated protein): (TS22, RNA in situ) PMID:34321999
- Itgb1: (TS22, RNA in situ) PMID:34321999
- Ivd: (TS22, RNA in situ) PMID:34321999
- Jade1: (TS22, RNA in situ) PMID:34321999
- Jag1: (TS20, immunohistochemistry) PMID:29141232; (TS22, immunohistochemistry) PMID:29141232
- Jam3: (TS22, RNA in situ) PMID:34321999
- Jarid2 (jumonji and AT-rich interaction domain containing 2): (TS22, RNA in situ) PMID:30186101; (TS22, RNA in situ) PMID:19521500; 1 more
- Jun (Jun proto-oncogene, AP-1 transcription factor subunit): (TS24, RNA in situ) PMID:21862448; (TS22, RNA in situ) PMID:21862448
- Kat2a: (TS22, RNA in situ) PMID:30186101; (TS22, RNA in situ) PMID:34321999
- Kat6b (K(lysine) acetyltransferase 6B): (TS22, RNA in situ) PMID:34321999; (TS22, RNA in situ) PMID:30186101
- Katna1: (TS22, RNA in situ) PMID:34321999
- Katnal2: (TS24, RNA in situ) PMID:38916997
- Kbtbd4: (TS23, RNA in situ) PMID:21267068
- Kcna1: (TS22, immunohistochemistry) PMID:9671659
- Kcna3: (TS22, RNA in situ) PMID:34321999
- Kcnd2: (TS22, RNA in situ) PMID:34321999
- Kcnip3: (TS22, RNA in situ) PMID:34321999
- Kcnk10 (potassium channel, subfamily K, member 10): (TS25, RNA in situ) PMID:23236211; (TS23, RNA in situ) PMID:23236211; 1 more
- Kcnk2: (TS23, RNA in situ) PMID:23236211; (TS25, RNA in situ) PMID:23236211; 1 more
- Kcnk9: (TS25, RNA in situ) PMID:23236211; (TS23, RNA in situ) PMID:23236211
- Kcnmb4: (TS22, RNA in situ) PMID:34321999
- Kctd4: (TS22, RNA in situ) PMID:34321999
- Kdm2b: (TS24, RNA in situ) PMID:31317506; (TS22, knock-in reporter) PMID:31317506; 3 more
- Kdm4a: (TS22, RNA in situ) PMID:30186101; (TS22, RNA in situ) PMID:34321999
- Kdm4b: (TS22, RNA in situ) PMID:30186101; (TS22, RNA in situ) PMID:34321999
- Kdm4c: (TS22, RNA in situ) PMID:30186101; (TS22, RNA in situ) PMID:34321999
- Kdm5a: (TS22, RNA in situ) PMID:30186101
- Kdm5b: (TS22, RNA in situ) PMID:30186101; (TS22, RNA in situ) PMID:34321999
- Kdm6b: (TS22, RNA in situ) PMID:30186101; (TS22, RNA in situ) PMID:34321999
- Kif11: (TS22, RNA in situ) PMID:21862448; (TS22, RNA in situ) PMID:33798452
- Kif1a: (TS22, RNA in situ) PMID:34321999
- Kif20a (kinesin family member 20A): (TS22, RNA in situ) PMID:34321999
- Kif21a: (TS22, RNA in situ) PMID:34321999
- Kif21b: (TS22, RNA in situ) PMID:34321999
- Kif26b: (TS22, RNA in situ) PMID:34321999
- Kif2a (kinesin family member 2A): (TS23, immunohistochemistry) PMID:28591194; (TS21, immunohistochemistry) PMID:28591194; 1 more
- Kif3a: (TS22, RNA in situ) PMID:34321999
- Kif7: (TS22, RNA in situ) PMID:34321999
- Kirrel3: (TS22, RNA in situ) PMID:34321999
- Kit: (TS22, RNA in situ) PMID:34321999
- Klhdc4 (kelch domain containing 4): (TS22, RNA in situ) PMID:34321999
- Kmt2b: (TS22, RNA in situ) PMID:30186101; (TS22, RNA in situ) PMID:34321999
- Kpnb1: (TS22, RNA in situ) PMID:34321999
- Lamp5: (TS22, RNA in situ) PMID:34321999
- Lars1: (TS22, RNA in situ) PMID:34321999
- Ldhb: (TS22, RNA in situ) PMID:34321999
- Leng8: (TS22, RNA in situ) PMID:19521500
- Lhx2: (TS22, RNA in situ) PMID:34321999; (TS22, RNA in situ) PMID:21862448; 1 more
- Lhx6: (TS22, RNA in situ) PMID:12379852; (TS22, RNA in situ) PMID:21220100; 8 more
- Lingo1: (TS28, immunohistochemistry) PMID:18186492; (TS24, immunohistochemistry) PMID:18186492; 1 more
- Lix1: (TS23, RNA in situ) PMID:12638132; (TS22, RNA in situ) PMID:34321999
- Llgl1: (TS22, RNA in situ) PMID:34321999
- Lmo1: (TS22, RNA in situ) PMID:34321999
- Lmo4: (TS23, RNA in situ) PMID:19111533; (TS24, immunohistochemistry) PMID:15805422
- Lncpnky: (TS28, RNA in situ) PMID:25800779
- Lnx2: (TS28, immunohistochemistry) PMID:25279559; (TS24, western) PMID:25279559; 5 more
- Lpar1: (TS20, immunohistochemistry) PMID:17656621; (TS22, immunohistochemistry) PMID:17656621
- Lpar4: (TS23, immunohistochemistry) PMID:41411209
- Lpgat1: (TS22, RNA in situ) PMID:34321999
- Lpin1: (TS22, RNA in situ) PMID:34321999
- Lpl: (TS22, RNA in situ) PMID:34321999
- Lratd1: (TS22, RNA in situ) PMID:34321999
- Lrp1: (TS22, immunohistochemistry) PMID:23615909; (TS22, RNA in situ) PMID:34321999
- Lrp6: (TS20, immunohistochemistry) PMID:34431536; (TS22, RNA in situ) PMID:34321999
- Lrp8: (TS22, RNA in situ) PMID:18725516; (TS22, RNA in situ) PMID:34321999
- Lrrc14: (TS22, RNA in situ) PMID:19720120
- Lrrc4: (TS22, RNA in situ) PMID:34321999
- Lrrc4c: (TS22, RNA in situ) PMID:34321999
- Lrrk2: (TS24, RNA in situ) PMID:20403420; (TS26, RNA in situ) PMID:20403420; 1 more
- Lrrn3: (TS22, RNA in situ) PMID:21862448; (TS22, RNA in situ) PMID:18725516; 2 more
- Lsm12: (TS22, RNA in situ) PMID:34321999
- Lsm5: (TS22, RNA in situ) PMID:34321999
- Ltbp3: (TS22, RNA in situ) PMID:34321999
- Ltk: (TS23, RNA in situ) PMID:37291945
- Luzp1: (TS22, RNA in situ) PMID:34321999
- Lzts1: (TS22, RNA in situ) PMID:34321999
- Maco1: (TS22, RNA in situ) PMID:34321999
- Macroh2a1: (TS21, immunohistochemistry) PMID:34046991; (TS23, immunohistochemistry) PMID:34046991; 1 more
- Macroh2a2: (TS22, RNA in situ) PMID:34321999
- Madd: (TS22, RNA in situ) PMID:34321999
- Mafb: (TS22, RNA in situ) PMID:34321999
- Maged1: (TS23, RNA in situ) PMID:12204258
- Magee1 (MAGE family member E1): (TS22, RNA in situ) PMID:34321999
- Maml3: (TS22, RNA in situ) PMID:34321999
- Map2 (microtubule-associated protein 2): (TS22, immunohistochemistry) PMID:10920050; (TS24, immunohistochemistry) PMID:10920050; 2 more
- Map2k2: (TS22, RNA in situ) PMID:34321999
- Map2k6 (mitogen-activated protein kinase kinase 6): (TS22, RNA in situ) PMID:34321999
- Map3k12: (TS24, immunohistochemistry) PMID:12223406; (TS26, immunohistochemistry) PMID:12223406; 1 more
- Map3k5: (TS22, RNA in situ) PMID:20798045
- Map3k7 (mitogen-activated protein kinase kinase kinase 7): (TS22, RNA in situ) PMID:34321999
- Mapk6: (TS22, RNA in situ) PMID:34321999
- Mapk8ip2: (TS22, RNA in situ) PMID:34321999
- Mapkapk2: (TS22, RNA in situ) PMID:34321999
- Mapre2: (TS22, immunohistochemistry) PMID:41725360
- Mapt: (TS22, RNA in situ) PMID:34321999; (TS24, immunohistochemistry) PMID:17988629
- Mark2: (TS24, immunohistochemistry) PMID:18509032; (TS22, RNA in situ) PMID:18509032
- Masp1: (TS24, immunohistochemistry) PMID:28462915
- Masp2: (TS24, immunohistochemistry) PMID:28462915
- Matcap2: (TS22, RNA in situ) PMID:34321999
- Mbtd1 (mbt domain containing 1): (TS22, RNA in situ) PMID:30186101; (TS22, RNA in situ) PMID:34321999
- Mcm8 (minichromosome maintenance 8 homologous recombination repair factor): (TS22, RNA in situ) PMID:34321999
- Mcph1: (TS23, RNA in situ) PMID:21947081; (TS21, RNA in situ) PMID:21947081; 1 more
- Mdk: (TS22, RNA in situ) PMID:21862448
- Med1: (TS26, RNA in situ) PMID:12270043; (TS23, RNA in situ) PMID:12270043; 1 more
- Med13: (TS24, RNA in situ) PMID:41663567; (TS27, RNA in situ) PMID:41663567; 3 more
- Meg3: (TS22, RNA in situ) PMID:34321999
- Meis2: (TS22, RNA in situ) PMID:34321999
- Melk: (TS28, RT-PCR) PMID:16061694; (TS28, RNA in situ) PMID:16061694; 1 more
- Mex3d: (TS22, RNA in situ) PMID:34321999
- Mfap2: (TS22, RNA in situ) PMID:34321999
- Mfap4: (TS22, RNA in situ) PMID:30635555; (TS22, RNA in situ) PMID:34321999
- Mfge8: (TS22, RNA in situ) PMID:21873192
- Mfng: (TS24, RNA in situ) PMID:10675782; (TS22, RNA in situ) PMID:33798452; 2 more
- Mgat2 (mannoside acetylglucosaminyltransferase 2): (TS22, RNA in situ) PMID:34321999
- Mgat5b: (TS22, RNA in situ) PMID:18725516
- Miat: (TS22, RNA in situ) PMID:34321999; (TS22, RNA in situ) PMID:30186101
- Mib1: (TS22, RNA in situ) PMID:34321999
- Mid1: (TS23, RNA in situ) PMID:24194544
- Midn: (TS22, RNA in situ) PMID:34321999
- Mif: (TS22, RNA in situ) PMID:34321999
- Mims2: (TS22, RT-PCR) PMID:21873192; (TS22, RNA in situ) PMID:21862448
- Minar2: (TS22, RNA in situ) PMID:34321999
- Mir106a: (TS26, RNA in situ) PMID:24314167; (TS27, RNA in situ) PMID:24314167; 1 more
- Mir124a-1: (TS24, RNA in situ) PMID:19883498; (TS26, RNA in situ) PMID:19883498; 2 more
- Mir124a-2: (TS24, RNA in situ) PMID:19883498; (TS22, RNA in situ) PMID:19883498; 2 more
- Mir124a-3: (TS22, RNA in situ) PMID:30578296; (TS22, RNA in situ) PMID:19883498; 2 more
- Mir15b: (TS22, RNA in situ) PMID:25344561
- Mir17: (TS23, RNA in situ) PMID:24314167; (TS27, RNA in situ) PMID:24314167; 1 more
- Mir210 (microRNA 210): (TS23, RNA in situ) PMID:27411104
- Mir26a-1: (TS23, RNA in situ) PMID:29515367; (TS20, RNA in situ) PMID:29515367
- Mir26a-2: (TS20, RNA in situ) PMID:29515367; (TS23, RNA in situ) PMID:29515367
- Mir34b: (TS22, RNA in situ) PMID:27707753
- Mir449a: (TS22, RNA in situ) PMID:27707753
- Mir484: (TS22, RNA in situ) PMID:27378146; (TS20, RNA in situ) PMID:27378146
- Mir7-1: (TS22, RNA in situ) PMID:27707753; (TS27, RNA in situ) PMID:24813889; 1 more
- Mir9-1: (TS24, RNA in situ) PMID:28790189; (TS26, RNA in situ) PMID:28790189; 3 more
- Mir9-2: (TS26, RNA in situ) PMID:28790189; (TS24, RNA in situ) PMID:28790189; 3 more
- Mir9-3: (TS27, RNA in situ) PMID:28790189; (TS26, RNA in situ) PMID:28790189; 3 more
- Mir92b: (TS22, RNA in situ) PMID:23569256
- Mir99ahg: (TS22, RNA in situ) PMID:30186101; (TS22, RNA in situ) PMID:34321999
- Mirlet7d: (TS24, RNA in situ) PMID:31653921; (TS27, RNA in situ) PMID:31653921
- Mki67: (TS24, immunohistochemistry) PMID:38238293; (TS24, immunohistochemistry) PMID:28766996; 22 more
- Mllt1: (TS24, RNA in situ) PMID:19000783; (TS26, RNA in situ) PMID:19000783
- Mllt3: (TS24, knock-in reporter) PMID:19000783; (TS24, RNA in situ) PMID:19000783; 4 more
- Mlxipl: (TS22, RNA in situ) PMID:20798045
- Mmp16: (TS22, RNA in situ) PMID:34321999
- Mmp17: (TS22, RNA in situ) PMID:34321999
- Mmp24: (TS22, RNA in situ) PMID:34321999
- Mospd3: (TS22, RNA in situ) PMID:34321999
- Mpdz: (TS22, RNA in situ) PMID:34321999
- Mpl (Mpl proto-oncogene, thrombopoietin receptor): (TS27, immunohistochemistry) PMID:20667107; (TS26, immunohistochemistry) PMID:20667107
- Mpped1: (TS22, RNA in situ) PMID:34321999
- Mrgpre: (TS22, RNA in situ) PMID:34321999
- Mrpl24: (TS22, RNA in situ) PMID:34321999
- Mrtfb: (TS22, RNA in situ) PMID:34321999
- Msi1: (TS23, immunohistochemistry) PMID:8660864
- Msi2: (TS22, RNA in situ) PMID:34321999; (TS28, immunohistochemistry) PMID:11588182
- Msn: (TS22, RNA in situ) PMID:21862448
- Msx3: (TS22, RNA in situ) PMID:20798045
- Mt1: (TS22, RNA in situ) PMID:20798045
- Mt2 (metallothionein 2): (TS22, RNA in situ) PMID:20798045; (TS22, RNA in situ) PMID:34321999
- Mta3: (TS22, RNA in situ) PMID:30186101; (TS22, RNA in situ) PMID:34321999
- Mtbp: (TS22, RNA in situ) PMID:33798452
- Mtcl3: (TS22, RNA in situ) PMID:18725516; (TS22, RNA in situ) PMID:34321999
- Mtf2: (TS22, RNA in situ) PMID:34321999; (TS22, RNA in situ) PMID:30186101
- Mtmr4: (TS22, RNA in situ) PMID:34321999
- Mtmr6: (TS22, RNA in situ) PMID:34321999
- Mtmr7: (TS22, RNA in situ) PMID:34321999
- Mtrr: (TS22, RNA in situ) PMID:19521500
- Mxd3 (Max dimerization protein 3): (TS22, RNA in situ) PMID:21440680
- Mybl2 (Myb proto-oncogene like 2): (TS28, RNA in situ) PMID:16061694; (TS22, RNA in situ) PMID:33798452
- Mycn: (TS22, RNA in situ) PMID:14624490
- Myo1b: (TS22, RNA in situ) PMID:21862448
- Myt1: (TS22, RNA in situ) PMID:18725516; (TS22, RNA in situ) PMID:24214099; 3 more
- Myt1l: (TS22, RNA in situ) PMID:24214099
- Mzt1: (TS22, RNA in situ) PMID:34321999
- Nanos1: (TS21, RNA in situ) PMID:26609159; (TS20, RNA in situ) PMID:26609159; 1 more
- Nanos2: (TS20, RNA in situ) PMID:26609159
- Nanos3: (TS22, RNA in situ) PMID:34321999; (TS20, RNA in situ) PMID:26609159
- Nasp: (TS22, RNA in situ) PMID:34321999
- Nav1: (TS22, RNA in situ) PMID:34321999; (TS22, RNA in situ) PMID:15797708; 1 more
- Nav2: (TS27, RNA in situ) PMID:32081718; (TS25, RNA in situ) PMID:32081718
- Ncan (neurocan): (TS24, RNA in situ) PMID:21353194
- Ncapd3: (TS22, RNA in situ) PMID:33798452
- Ncapg: (TS22, RNA in situ) PMID:21862448; (TS22, RNA in situ) PMID:33798452
- Nckap1: (TS22, RNA in situ) PMID:19521500
- Nckap5: (TS22, RNA in situ) PMID:34321999
- Ncoa6: (TS22, RNA in situ) PMID:30186101; (TS22, RNA in situ) PMID:34321999
- Nde1: (TS23, RNA in situ) PMID:11163258
- Ndrg2 (N-myc downstream regulated gene 2): (TS22, RT-PCR) PMID:21873192; (TS28, RNA in situ) PMID:22143493; 4 more
- Ndst3: (TS22, RNA in situ) PMID:34321999
- Ndufa6: (TS22, RNA in situ) PMID:34321999
- Necab1: (TS22, RNA in situ) PMID:34321999
- Necab3: (TS22, RNA in situ) PMID:34321999
- Nectin3: (TS22, RNA in situ) PMID:34321999
- Nedd4: (TS22, RT-PCR) PMID:21873192; (TS22, RNA in situ) PMID:34321999
- Nedd4l: (TS22, RNA in situ) PMID:34321999
- Nedd9: (TS22, RNA in situ) PMID:34321999
- Negr1: (TS22, RNA in situ) PMID:34321999
- Neil3: (TS20, RNA in situ) PMID:19426544; (TS25, RNA in situ) PMID:19426544; 1 more
- Nek6: (TS22, RNA in situ) PMID:34321999
- Neo1: (TS24, RNA in situ) PMID:23457482; (TS25, immunohistochemistry) PMID:17604699
- Nes: (TS24, RNA in situ) PMID:21862448; (TS26, immunohistochemistry) PMID:11748155; 28 more
- Neurod1: (TS26, RNA in situ) PMID:30635555; (TS21, RNA in situ) PMID:35147187; 9 more
- Neurod2: (TS23, RNA in situ) PMID:21220100
- Neurod4: (TS22, RNA in situ) PMID:34321999
- Neurod6: (TS24, knock-in reporter) PMID:17146780; (TS22, RNA in situ) PMID:18725516; 1 more
- Neurog1: (TS23, RNA in situ) PMID:25456498; (TS22, RNA in situ) PMID:25456498
- Neurog2: (TS23, knock-in reporter) PMID:16766700; (TS23, knock-in reporter) PMID:22735158; 10 more
- Nfasc: (TS22, RNA in situ) PMID:34321999
- Nfatc2: (TS22, RNA in situ) PMID:34321999
- Nfia: (TS27, immunohistochemistry) PMID:22886731; (TS22, RNA in situ) PMID:34321999; 5 more
- Nfib: (TS28, immunohistochemistry) PMID:22886731; (TS28, immunohistochemistry) PMID:18335562; 4 more
- Nfix: (TS22, RNA in situ) PMID:34321999
- Nfya: (TS22, RNA in situ) PMID:19521500
- Nhlh1: (TS22, RNA in situ) PMID:21440680; (TS22, RNA in situ) PMID:30635555; 3 more
- Nkiras2: (TS22, RNA in situ) PMID:19521500
- Nkx2-4: (TS22, RNA in situ) PMID:20798045
- Nlgn3: (TS22, RNA in situ) PMID:34321999
- Nnat: (TS22, RNA in situ) PMID:34321999
- Nol4: (TS22, RNA in situ) PMID:34321999
- Nono: (TS22, RNA in situ) PMID:34321999
- Nos1: (TS25, immunohistochemistry) PMID:22262671; (TS23, RNA in situ) PMID:24155296
- Nos2: (TS23, RNA in situ) PMID:24155296
- Notch1: (TS23, RNA in situ) PMID:25191221; (TS22, RNA in situ) PMID:19383720
- Npas1: (TS26, immunohistochemistry) PMID:15635607
- Nptx1: (TS22, RNA in situ) PMID:34321999
- Npy: (TS22, RNA in situ) PMID:34321999
- Nr2c2: (TS22, RNA in situ) PMID:34321999
- Nr2f2: (TS24, immunohistochemistry) PMID:22791192
- Nrep: (TS22, RT-PCR) PMID:21873192
- Nrg1: (TS22, RNA in situ) PMID:34321999
- Nrg3: (TS24, RNA in situ) PMID:9275162
- Nrip1: (TS22, RNA in situ) PMID:34321999
- Nrn1: (TS22, RNA in situ) PMID:20798045; (TS22, RNA in situ) PMID:18725516; 1 more
- Nrp1: (TS23, RNA in situ) PMID:21862448; (TS22, immunohistochemistry) PMID:36963389; 1 more
- Nrp2: (TS23, RNA in situ) PMID:34321999; (TS22, immunohistochemistry) PMID:36963389
- Nrxn3: (TS22, RNA in situ) PMID:34321999
- Nsdhl: (TS27, immunohistochemistry) PMID:19631568
- Nsg1: (TS22, RNA in situ) PMID:34321999
- Nsg2 (neuron specific gene family member 2): (TS22, RT-PCR) PMID:21873192; (TS22, RNA in situ) PMID:18725516; 1 more
- Nt5dc2: (TS23, RNA in situ) PMID:21862448; (TS22, RNA in situ) PMID:34321999
- Ntm (neurotrimin): (TS22, RNA in situ) PMID:34321999
- Ntn3: (TS22, RNA in situ) PMID:34321999
- Ntn4: (TS23, RNA in situ) PMID:21673655
- Ntng2: (TS22, RNA in situ) PMID:33798452
- Ntrk3: (TS22, RNA in situ) PMID:34321999
- Nuak1: (TS22, RNA in situ) PMID:34321999
- Nucleolin: (TS22, RNA in situ) PMID:34321999
- Numa1: (TS22, RNA in situ) PMID:34321999; (TS22, RNA in situ) PMID:33798452
- Nxph1: (TS22, RNA in situ) PMID:34321999
- Nxph4: (TS22, RNA in situ) PMID:34321999
- Olfm1 (olfactomedin 1): (TS22, RNA in situ) PMID:34321999; (TS22, RNA in situ) PMID:18725516
- Olig1: (TS25, immunohistochemistry) PMID:16148239; (TS27, immunohistochemistry) PMID:16148239
- Olig2: (TS27, immunohistochemistry) PMID:16148239; (TS26, immunohistochemistry) PMID:16682644; 1 more
- Onecut3: (TS22, RNA in situ) PMID:34321999
- Oprl1: (TS22, RNA in situ) PMID:34321999
- Osbpl11: (TS22, RNA in situ) PMID:34321999
- Osbpl5: (TS22, RNA in situ) PMID:34321999
- Osgin2: (TS22, RNA in situ) PMID:34321999
- Pafah1b1: (TS22, RNA in situ) PMID:22522921; (TS25, RNA in situ) PMID:22522921
- Pafah1b2: (TS22, RNA in situ) PMID:22522921; (TS25, RNA in situ) PMID:22522921
- Pafah1b3: (TS25, RNA in situ) PMID:22522921; (TS22, RNA in situ) PMID:19521500; 1 more
- Paip1: (TS22, RNA in situ) PMID:20798045
- Pak1: (TS22, immunohistochemistry) PMID:19819308; (TS23, immunohistochemistry) PMID:19819308
- Pak2: (TS22, immunohistochemistry) PMID:19819308; (TS23, immunohistochemistry) PMID:19819308
- Pak3: (TS23, immunohistochemistry) PMID:19819308; (TS22, immunohistochemistry) PMID:19819308
- Pak5: (TS22, RNA in situ) PMID:34321999; (TS22, RNA in situ) PMID:18509032
- Palm: (TS22, RNA in situ) PMID:34321999
- Palmd: (TS22, RNA in situ) PMID:34321999
- Pam: (TS22, RNA in situ) PMID:25391964; (TS22, RNA in situ) PMID:34321999; 1 more
- Pard3: (TS22, RNA in situ) PMID:34321999
- Pard6b: (TS22, RNA in situ) PMID:34321999
- Patz1: (TS23, immunohistochemistry) PMID:33898458; (TS25, RNA in situ) PMID:22886576
- Pax6: (TS26, immunohistochemistry) PMID:19168665; (TS26, immunohistochemistry) PMID:22056358; 31 more
- Pbrm1: (TS22, RNA in situ) PMID:30186101; (TS22, RNA in situ) PMID:34321999
